Organism: Homo sapiens
Source: Harmonizome dataset InterPro Predicted Protein Domain Annotations
Set type: protein domain
Association: protein-protein domain associations by sequence similarity to domain signatures
Measurement: association by computational motif search

Genes (24):
ACTN1, ACTN2, ACTN3, ACTN4, AKAP6, CCDC141, DMD, DRP2, DST, KALRN, MACF1, MCF2L, SPTA1, SPTAN1, SPTB, SPTBN1, SPTBN2, SPTBN4, SPTBN5, SYNE1, SYNE2, SYNE3, TRIO, UTRN

Gene set: Spectrin repeat
Link: https://www.ebi.ac.uk/interpro/entry/IPR002017
